RNF145
Homo sapiens, miEAA, NPInter mature

microRNAs (127):
- hsa-miR-512-3p
- hsa-miR-331-3p
- hsa-miR-485-3p
- hsa-miR-762
- hsa-miR-892b
- hsa-miR-4282
- hsa-miR-514b-3p
- hsa-miR-1257
- hsa-miR-4277
- hsa-miR-548l
- hsa-miR-182-3p
- hsa-miR-759
- hsa-miR-424-5p
- hsa-miR-655-3p
- hsa-miR-489-3p
- hsa-miR-628-3p
- hsa-miR-580-3p
- hsa-miR-188-3p
- hsa-miR-32-3p
- hsa-miR-1197
- hsa-miR-518a-3p
- hsa-miR-708-3p
- hsa-miR-4735-3p
- hsa-miR-764
- hsa-miR-519b-3p
- hsa-miR-301a-3p
- hsa-miR-548n
- hsa-miR-20a-3p
- hsa-miR-505-3p
- hsa-miR-501-3p
- hsa-miR-452-3p
- hsa-miR-19b-1-5p
- hsa-miR-520h
- hsa-miR-548c-3p
- hsa-miR-3168
- hsa-miR-337-3p
- hsa-miR-579-3p
- hsa-miR-410-3p
- hsa-miR-373-3p
- hsa-miR-608
- hsa-miR-200a-5p
- hsa-miR-2355-5p
- hsa-miR-335-3p
- hsa-miR-106b-3p
- hsa-miR-106a-3p
- hsa-miR-574-3p
- hsa-miR-1244
- hsa-miR-380-3p
- hsa-miR-1256
- hsa-miR-340-3p
- hsa-miR-301b-3p
- hsa-miR-433-3p
- hsa-miR-17-3p
- hsa-miR-519a-3p
- hsa-miR-1825
- hsa-miR-4276
- hsa-miR-130b-3p
- hsa-miR-369-3p
- hsa-miR-548t-5p
- hsa-miR-183-3p
- hsa-miR-205-3p
- hsa-miR-144-3p
- hsa-miR-500b-5p
- hsa-miR-103a-2-5p
- hsa-miR-765
- hsa-miR-3139
- hsa-miR-487b-3p
- hsa-miR-582-3p
- hsa-miR-524-3p
- hsa-miR-130a-3p
- hsa-miR-186-3p
- hsa-miR-616-3p
- hsa-miR-487a-3p
- hsa-miR-519d-3p
- hsa-miR-142-3p
- hsa-miR-30d-3p
- hsa-miR-411-3p
- hsa-miR-1248
- hsa-miR-329-3p
- hsa-miR-876-3p
- hsa-miR-526b-3p
- hsa-miR-379-3p
- hsa-miR-28-3p
- hsa-miR-520g-3p
- hsa-miR-4295
- hsa-miR-96-5p
- hsa-miR-93-3p
- hsa-miR-454-3p
- hsa-miR-643
- hsa-miR-466
- hsa-miR-1271-3p
- hsa-miR-3136-5p
- hsa-miR-141-3p
- hsa-miR-548m
- hsa-miR-224-3p
- hsa-miR-154-3p
- hsa-miR-520d-3p
- hsa-miR-519c-3p
- hsa-miR-493-5p
- hsa-miR-5195-3p
- hsa-miR-513a-3p
- hsa-miR-155-3p
- hsa-miR-3149
- hsa-miR-30e-3p
- hsa-miR-1227-3p
- hsa-miR-1272
- hsa-miR-527
- hsa-miR-3074-3p
- hsa-miR-425-3p
- hsa-miR-568
- hsa-miR-3137
- hsa-miR-363-3p
- hsa-miR-3167
- hsa-miR-450a-5p
- hsa-miR-362-3p
- hsa-miR-514a-3p
- hsa-miR-22-3p
- hsa-miR-30a-3p
- hsa-miR-646
- hsa-miR-641
- hsa-miR-18b-3p
- hsa-miR-3163
- hsa-miR-145-3p
- hsa-miR-20b-3p
- hsa-miR-18a-3p
- hsa-miR-101-3p
- hsa-miR-19a-3p
